# GSK690693

Organism: Homo sapiens
Source: Harmonizome dataset DGIdb Drug Targets 2026
Set type: drug
Association: protein-drug associations by data aggregation and curation
Measurement: association by data aggregation

Genes (26):
- PRKACG (protein kinase cAMP-activated catalytic subunit gamma)
- PRKACB (protein kinase cAMP-activated catalytic subunit beta)
- PAK6 (p21 (RAC1) activated kinase 6)
- PAK5 (p21 (RAC1) activated kinase 5)
- LATS2 (large tumor suppressor kinase 2)
- PRKACA (protein kinase cAMP-activated catalytic subunit alpha)
- PRKCI (protein kinase C iota)
- PRKG1 (protein kinase cGMP-dependent 1)
- PRKCQ (protein kinase C theta)
- PRKCH (protein kinase C eta)
- PRKX (protein kinase cAMP-dependent X-linked catalytic subunit)
- AKT3 (AKT serine/threonine kinase 3)
- PRKCZ (protein kinase C zeta)
- PRKD1 (protein kinase D1)
- AKT2 (AKT serine/threonine kinase 2)
- PAK4 (p21 (RAC1) activated kinase 4)
- PRKCB (protein kinase C beta)
- PRKCE (protein kinase C epsilon)
- PRKCG (protein kinase C gamma)
- PRKCA (protein kinase C alpha)
- PRKD3 (protein kinase D3)
- PRKCD (protein kinase C delta)
- AKT1 (AKT serine/threonine kinase 1)
- PTEN (phosphatase and tensin homolog)
- FLT3 (fms related receptor tyrosine kinase 3)
- PIK3CA (phosphatidylinositol-4,5-bisphosphate 3-kinase catalytic subunit alpha)

Link: https://dgidb.org/results?searchType=drug&searchTerms=GSK690693
